Set: mir19b
Species: Homo sapiens
Database: Harmonizome dataset GeneRIF Biological Term Annotations
Set type: biological term
Association: gene-biological term associations from literature-supported statements describing functions of genes
Measurement: association by literature curation

Genes (13):
BARD1, MFN1, MIR106A, MIR146A, MIR17, MIR18A, MIR19A, MIR19B1, MIR19B2, MIR20A, MIR25, MIR92A1, TP53
